Compound: ANIRACETAM
Species: Homo sapiens
Database: DGIdb

Targets (9):
- CYP1A2 (cytochrome P450 family 1 subfamily A member 2): DTC
- CYP2C19 (cytochrome P450 family 2 subfamily C member 19): DTC
- CYP2C9 (cytochrome P450 family 2 subfamily C member 9): DTC
- DRD2 (dopamine receptor D2): TTD
- GRIA1 (glutamate ionotropic receptor AMPA type subunit 1): modulator; GuideToPharmacology
- GRIA2 (glutamate ionotropic receptor AMPA type subunit 2): modulator; GuideToPharmacology
- GRIA3 (glutamate ionotropic receptor AMPA type subunit 3): modulator; GuideToPharmacology
- GRIA4 (glutamate ionotropic receptor AMPA type subunit 4): modulator; GuideToPharmacology
- HTR2A (5-hydroxytryptamine receptor 2A): TTD
